# Partial abdominal muscle agenesis

Organism: Homo sapiens
Source: Human Phenotype Ontology gene annotations

Failure to form of portions of the abdominal musculature.

Genes with this phenotype in their diseases (1):
- COLEC11 (collectin subfamily member 11): 3MC syndrome 2 (OMIM:265050)

Identifier: HP:0005243
Parent terms: is a Aplasia/Hypoplasia of the abdominal wall musculature
